fatty acid binding
Dictyostelium discoideum, Gene Ontology annotations

Binding to a fatty acid, an aliphatic monocarboxylic acids liberated from naturally occurring fats and oils by hydrolysis.

Identifier: GO:0005504
Parent terms: is a lipid binding; is a monocarboxylic acid binding
Aspect: molecular function
Evidence codes: IBA biological aspect of ancestor; IDA direct assay; IEA electronic annotation; ISS sequence or structural similarity

Genes annotated directly (3):
- hatA (actin binding protein): enables, IDA PMID:7822284; IEA
- hatC (actin binding protein): enables, ISS; IEA
- hatB (actin binding protein): enables, IDA PMID:7822284; IEA

Genes annotated directly: enables, IBA (9):
DDB_G0276065, DDB_G0286669, DDB_G0270990, DDB_G0276245, DDB_G0271340, DDB_G0288735, DDB_G0277477, acoA, DDB_G0289993
